Gene list: TG(20:4(5Z,8Z,11Z,14Z)/18:2(9Z,12Z)/22:5(4Z,7Z,10Z,13Z,16Z))
Species: Homo sapiens
Database: Harmonizome dataset HMDB Metabolites of Enzymes
Link: http://www.hmdb.ca/metabolites/HMDB54180
Set type: metabolite
Association: protein-metabolite associations by manual literature curation
Measurement: association by literature curation

Genes (34):
- LIPE (lipase E, hormone sensitive type)
- LIPC (lipase C, hepatic type)
- APOC3 (apolipoprotein C3)
- APOA5 (apolipoprotein A5)
- CPT2 (carnitine palmitoyltransferase 2)
- APOA1 (apolipoprotein A1)
- DGAT2 (diacylglycerol O-acyltransferase 2)
- PNLIPRP2 (pancreatic lipase related protein 2 (gene/pseudogene))
- CETP (cholesteryl ester transfer protein)
- MTTP (microsomal triglyceride transfer protein)
- LIPA (lipase A, lysosomal acid type)
- SLC27A1 (solute carrier family 27 member 1)
- LIPG (lipase G, endothelial type)
- LPL (lipoprotein lipase)
- APOB (apolipoprotein B)
- MOGAT3 (monoacylglycerol O-acyltransferase 3)
- LIPF (lipase F, gastric type)
- PNPLA3 (patatin like domain 3, 1-acylglycerol-3-phosphate O-acyltransferase)
- APOE (apolipoprotein E)
- P4HB (prolyl 4-hydroxylase subunit beta)
- APOA4 (apolipoprotein A4)
- CPT1B (carnitine palmitoyltransferase 1B)
- PNLIP (pancreatic lipase)
- PLB1 (phospholipase B1)
- CPT1A (carnitine palmitoyltransferase 1A)
- MGLL (monoglyceride lipase)
- PNPLA4 (patatin like domain 4, phospholipase and triacylglycerol lipase)
- CES1 (carboxylesterase 1)
- PNLIPRP1 (pancreatic lipase related protein 1)
- CD36 (CD36 molecule (CD36 blood group))
- CEL (carboxyl ester lipase)
- MOGAT2 (monoacylglycerol O-acyltransferase 2)
- MOGAT1 (monoacylglycerol O-acyltransferase 1)
- DGAT1 (diacylglycerol O-acyltransferase 1)
